Organism: Homo sapiens
Source: miEAA, miRTarBase mature

microRNAs (21):
hsa-miR-1233-5p hsa-miR-8085 hsa-miR-30c-1-3p hsa-miR-6788-5p hsa-miR-4795-5p hsa-miR-185-5p hsa-miR-6754-5p hsa-let-7b-5p hsa-miR-5702 hsa-miR-6778-5p hsa-miR-6731-5p hsa-miR-4306 hsa-miR-211-3p hsa-miR-425-5p hsa-miR-4270 hsa-miR-6878-5p hsa-miR-4441 hsa-miR-4644 hsa-miR-9500 hsa-miR-335-5p hsa-miR-30c-2-3p

microRNA set: VPS39
